# glyoxysomal membrane

Organism: Arabidopsis thaliana
Source: Gene Ontology annotations
Aspect: cellular component
Evidence codes: EXP inferred from experiment; IDA direct assay; IEA electronic annotation

The lipid bilayer surrounding a glyoxysome.

Genes annotated directly (4):
- ABCD1 (peroxisomal ABC transporter 1): located in, IDA PMID:11828016; IEA
- APX3 (ascorbate peroxidase 3): located in, IEA
- LACS6 (long-chain acyl-CoA synthetase 6): located in, EXP PMID:12481085; IEA
- PXN (Mitochondrial substrate carrier family protein): located in, IEA

Identifier: GO:0046861
Synonyms: glyoxysome membrane
Parent terms: is a peroxisomal membrane; part of glyoxysome
